PMC4907486-ppat.1005660.s014.xlsx-mock Vs WA314 1 5 H up-Associated Gene Name
Homo sapiens, Enrichr library Rummagene signatures

Study: PMC4907486
Set type: gene sets mined from supplementary tables of open-access papers
Resource: https://rummagene.com/

Labelled up (1157):
AACS, AARSD1, ABCB8, ABCC1, ABCC10, ABCD4, ABHD11, ABHD16A, ABHD17A, ABTB1, ACAD8, ACADS, ACAP3, ACBD4, ACIN1, ACOT1, ACOT2, ACP2, ACP5, ACP6, ACSF3, ACTL10, ACVR1B, ACVR2B, ACVRL1,
ACY1, ADAM15, ADAM8, ADCK5, ADCY3, ADORA1, AGAP1, AGAP3, AGPAT2, AGRN, AJM1, AKAP8, AKAP8L, AKR1A1, ALG1, ALG12, ALG1L2, ALKBH6, ALOX12, AMDHD2, ANAPC2, ANKRD63, ANKS3, ANO8, AP2A1,
AP3D1, AP5B1, APBB1, APEH, APLP2, APOBR, APOE, APP, AQP11, ARFGAP1, ARHGAP45, ARHGEF40, ARID3A, ARID3B, ARL6IP4, ARMC7, ARSA, ASB16, ASIP, ASPHD1, ATAD3A, ATAD3B, ATAD3C, ATF6B, ATG16L2,
ATG2A, ATG4B, ATG9A, ATG9B, ATOSB, ATP13A1, ATP13A2, ATP2A2, ATP2A3, ATP6AP1, ATP6V0A1, ATP6V0B, ATP6V0C, ATXN7L2, AVPI1, AXIN1, AZIN2, B3GALT4, B3GNT8, B4GALNT3, B4GALT3, B4GALT7, B4GAT1, BAHD1, BAIAP2L2,
BBS12, BCAP31, BCDIN3D, BCS1L, BEAN1, BEST1, BICRA, BIN3, BLOC1S3, BLOC1S4, BLTP2, BOK, BOLA1, BORCS6, BORCS8, BRD1, BRD8, BRF2, BRICD5, BRPF1, BSG, BUD13, C1R, C1RL, C2CD2L,
C5AR2, CA11, CACTIN, CADM4, CALCOCO1, CALHM2, CAMKK1, CAND2, CAPN10, CARD14, CASS4, CATSPERH, CBARP, CBX4, CBX8, CC2D1A, CC2D1B, CCDC107, CCDC127, CCDC137, CCDC142, CCDC51, CCDC61, CCDC88B, CCDC9B,
CCNE1, CD151, CD276, CD300C, CD37, CD63, CD68, CD99L2, CDAN1, CDH23, CDHR5, CDK11A, CDK11B, CDK5R1, CDK9, CEBPA, CEBPB, CEBPD, CELSR1, CENPT, CEP250, CEP68, CERCAM, CERS2, CGNL1,
CHAD, CHD8, CHI3L1, CHID1, CHPF, CHPF2, CHST12, CHST14, CIAO3, CIRBP, CLASRP, CLBA1, CLCN7, CLDN7, CLEC11A, CLK2, CLP1, CLPTM1, CLPTM1L, CLSTN1, CLUH, CNNM2, CNNM3, CNOT12, CNOT3,
CNTROB, COL6A2, COL9A2, COLGALT1, COMT, COQ6, CORO1B, CORO6, CORO7, CPSF1, CPSF4, CPT1B, CREBZF, CRELD1, CRELD2, CROCC, CRTAP, CRY2, CSTF1, CTDP1, CTSD, CTSF, CTSZ, CTU1, CUTA,
CXXC1, CYB561A3, CYB561D1, CYB561D2, CYB5R1, CYP2S1, CYSRT1, DAGLB, DAPK3, DBP, DCAF15, DCUN1D2, DDRGK1, DDX23, DDX27, DDX28, DDX51, DEDD2, DEF8, DEGS2, DENND4B, DGAT1, DGCR2, DGKQ, DGKZ,
DHCR24, DHDDS, DHRS1, DHRS11, DHRS7, DHX34, DHX35, DMAP1, DNAJC1, DNAJC4, DNAJC5, DNASE1L1, DNASE1L2, DNMT3B, DOHH, DOK1, DOK3, DOLK, DOLPP1, DPEP2, DPF2, DPH1, DPH7, DPP3, DPP7,
DRC4, DRD4, DRG2, DUS2, DUSP28, DUSP7, DYNLT2B, DYRK1B, E4F1, EBP, ECI1, ECM1, EDC4, EDEM2, EHBP1L1, EHD3, EIF1AD, EIF2B4, EIF4A1, EIF4ENIF1, EIF4G1, ELAC2, EMC10, EMC3, EME2,
EMILIN1, EML2, ENGASE, ENKD1, ENTPD6, EOLA1, EOLA2, EPHA1, EPHX1, EPHX4, EPOR, EPS8L1, EPS8L2, ERF, ERGIC3, ERP29, ESRRA, ETFB, FAAP100, FABP5, FABP5P3, FADS2, FADS3, FAM131A, FAM171A2,
FAM174A, FAM20C, FAM219B, FAM229A, FAM234A, FAM3A, FAM50A, FAM50B, FANCF, FASTK, FBXL12, FBXL18, FBXL6, FBXO10, FBXO46, FBXW5, FCHSD1, FCSK, FDXR, FERMT3, FGD3, FGFR1, FHIP2B, FHOD1, FICD,
FITM2, FIZ1, FKBP11, FKBP2, FKBP9, FKRP, FLII, FLNB, FLYWCH1, FN3K, FOLR1, FRS3, FURIN, FUS, GAA, GADD45G, GAL, GALNS, GALNT2, GATD1, GBA1, GBA2, GCN1, GDF15, GFOD2,
GGA3, GGCX, GGT1, GGT2P, GGT3P, GGTLC1, GGTLC2, GGTLC3, GHDC, GIGYF1, GLB1L, GLMP, GLTPD2, GMIP, GNAL, GNPTG, GOLGA2, GORASP1, GPAA1, GPATCH1, GPR150, GPR157, GPS1, GPS2, GRN,
GRTP1, GSDMD, GSE1, GTF2H4, GTF3C1, GUSB, HAAO, HACL2, HAGHL, HAUS8, HBEGF, HDAC10, HDGFL2, HDHD3, HECTD3, HHAT, HHEX, HIC2, HINFP, HK3, HMGXB3, HPS6, HYAL1, HYAL2, HYAL3,
ID2, IDH3B, IDUA, IER5, IER5L, IFFO1, IFI30, IKBKG, IL17RE, IL18BP, INCENP, ING5, INKA1, INPP5E, INTS1, INTS11, INTS5, IP6K1, IP6K2, IPO13, IQGAP3, IRF2BPL, ITGA3, ITGAE, ITGAL,
ITGAM, ITGAX, ITGB2, ITGB5, ITM2C, ITPKA, ITPRIPL1, KANSL2, KAT8, KCNK6, KCNN4, KCTD11, KCTD13, KCTD2, KCTD5, KCTD7, KDM4D, KDM4E, KDM4F, KIAA2013, KIFC2, KLC4, KLF16, KLHL17, KLHL25,
KLHL26, KMT2B, KMT5C, KRI1, KRTCAP2, L3MBTL1, LAMP1, LAPTM5, LCAT, LDHD, LEMD2, LENG1, LENG8, LETM1, LFNG, LILRA1, LILRA2, LILRA3, LILRA4, LILRA6, LILRB1, LILRB2, LILRB5, LIMD2, LIME1,
LIN37, LIN7B, LIPE, LMAN2, LMBR1L, LMF2, LMTK2, LONP1, LONRF3, LOXL3, LPAR2, LPCAT3, LPCAT4, LPIN3, LRFN1, LRFN4, LRIG2, LRP1, LRP10, LRRC14, LRRC45, LRRC75B, LRRC8A, LTBP4, LYL1,
LYSMD1, LZTS2, MAD2L1BP, MAFK, MAGEE1, MAMDC4, MAN1B1, MAN2A2, MAN2B1, MAN2B2, MAP1A, MAP4K2, MAP7D1, MATR3, MAU2, MAZ, MCOLN1, MED18, MEGF6, MEGF8, MEIS3, MEIS3P1, MEIS3P2, MELTF, MEN1,
MEPCE, METTL13, METTL17, METTL25B, MEX3B, MFAP4, MFSD12, MGAT4B, MIB2, MICAL1, MIDN, MIEF2, MIER2, MIGA2, MLPH, MLYCD, MMP24, MNT, MOCS3, MOV10, MPPE1, MPZ, MRI1, MRNIP, MROH1,
MRPL55, MSL1, MSS51, MTERF4, MTG2, MTHFR, MTMR11, MTX1, MUL1, MUS81, MVD, MVK, MVP, MXD4, MXRA7, MYH9, MYO18A, MYORG, MYRF, MZF1, MZT2A, MZT2B, NAA10, NAB2, NADK,
NAGLU, NAGPA, NAGS, NAIF1, NAPRT, NAT9, NATD1, NAXE, NCKAP5L, NCLN, NDN, NDST1, NDST2, NDUFA11, NDUFS2, NDUFV1, NECTIN4, NEIL1, NES, NEU1, NEURL4, NFAM1, NFASC, NHLRC1, NIT1,
NLRX1, NME3, NOA1, NOL12, NOSIP, NOXA1, NPEPL1, NPM2, NPRL2, NR2C2AP, NR2F6, NRBP2, NSMCE3, NUCB1, NUDT22, NUP85, OBSL1, OCSTAMP, OGFOD2, OGFOD3, OGFR, OGG1, OPLAH, OS9, OSBPL7,
OSGIN1, OTUB2, OVOL1, OXLD1, P2RX1, P2RX6, P3H1, P4HA2, P4HB, P4HTM, PAF1, PAQR4, PARP2, PBXIP1, PC, PCDHGA10, PCDHGB5, PCNX3, PCSK7, PDIA4, PDP2, PDXP, PEAR1, PELI3, PELP1,
PER1, PFKL, PGAP3, PGAP6, PGD, PGP, PGPEP1, PHETA1, PHETA2, PHF13, PHF23, PHF7, PICK1, PIDD1, PIEZO1, PIGG, PIGO, PIGQ, PIGS, PIGT, PIK3IP1, PINK1, PIP4P1, PISD, PLA2G15,
PLAC9, PLCB2, PLCB3, PLCD1, PLCG1, PLCXD1, PLD3, PLEKHF1, PLEKHH3, PLEKHO2, PLIN4, PLOD1, PLOD3, PLPP6, PLXNA3, PLXNB2, PLXND1, PMPCA, PNKP, PNPLA2, PNPLA3, PNPLA6, PNPLA7, PODNL1, POFUT2,
POLD1, POLD4, POLG, POLL, POLM, POLR2H, POLR3A, POLRMT, POMGNT2, POMT1, POR, PPIB, PPIL2, PPM1M, PPOX, PPP1R12C, PPP1R26, PPP1R35, PPP1R37, PPP1R3D, PPP1R3E, PPP1R9B, PPP6R2, PRKCSH, PROX2,
PRPF6, PRR12, PRR33, PRSS21, PRSS27, PSAP, PSD, PSD2, PSMC3IP, PTCD1, PTDSS2, PTGDS, PTGES2, PTGES3L-AARSD1, PTPN6, PTPN7, PTPRF, PUS1, PWWP2B, PXN, QSOX1, RAB11FIP4, RAB20, RAB3A, RAB42,
RAB6B, RABAC1, RABEP2, RABGGTA, RAD9A, RAPGEF3, RASAL3, RASL11B, RCCD1, RCE1, RECQL5, REEP4, RELL2, RENBP, RETREG2, RETREG3, REXO1, RFNG, RGL2, RGS11, RGS14, RHBDD2, RHBDD3, RHOBTB2, RHOT2,
RIMS3, RIPK3, RMDN3, RMND5B, RNASET2, RNF113A, RNF122, RNF166, RNF25, RNF31, RNF34, RNF40, RPAIN, RPP25, RPS6KB2, RPUSD1, RPUSD2, RRBP1, RRP1, RRP8, RTN2, RUSC2, RUSF1, RXFP4, RYR1,
S1PR4, SAC3D1, SACK1G, SAFB, SAFB2, SAMD10, SARS2, SART1, SAT2, SBNO2, SCAF1, SCAMP2, SCAMP4, SCAP, SCRN2, SDC3, SDF4, SDHA, SDHAF1, SDSL, SEC61A1, SEL1L3, SELENOO, SERTAD3, SETD1B,
SETD6, SEZ6L2, SGSH, SH2B1, SH2D3C, SH3BP5L, SH3GL1, SH3TC1, SIDT2, SIGIRR, SIGLEC15, SIL1, SIRT7, SIVA1, SKIC2, SLC10A3, SLC11A1, SLC12A4, SLC12A9, SLC15A3, SLC16A3, SLC16A5, SLC1A4, SLC25A25, SLC26A11,
SLC26A6, SLC27A1, SLC27A3, SLC27A4, SLC29A2, SLC29A3, SLC2A5, SLC33A2, SLC35C1, SLC35F6, SLC37A1, SLC37A2, SLC37A4, SLC38A10, SLC38A12, SLC38A7, SLC39A13, SLC39A7, SLC41A3, SLC49A3, SLC4A2, SLC52A1, SLC52A2, SLC66A1, SLC67A1,
SLC6A7, SLC75A1, SLC8B1, SLX4, SMPD1, SMTN, SNAI3, SNORC, SNRNP70, SNX15, SNX21, SNX22, SOWAHD, SPATA2L, SPATA33, SPG7, SPINT1, SPOCD1, SPON2, SPOUT1, SPPL2B, SPRY2, SPTAN1, SPTBN2, SREBF1,
SREBF2, SS18L1, SSH3, ST14, STAG3, STARD3, STEAP3, STIM1, STK11IP, STMN3, STRADA, STX1A, STX1B, STXBP2, SUGP1, SURF1, SURF6, SUSD1, SUV39H1, SYNGR1, SYP, SYVN1, TAB1, TACC3, TAF6L,
TAOK2, TARBP2, TBC1D10C, TBCC, TBX21, TCEA2, TCHP, TCIRG1, TCN2, TECPR1, TECR, TEKTIP1, TELO2, TEPSIN, TEX264, TFPT, TICRR, TIE1, TIGD5, TIMM29, TLCD5, TM7SF2, TM9SF1, TMBIM1, TMC6,
TMED1, TMED3, TMED4, TMED9, TMEM101, TMEM102, TMEM107, TMEM115, TMEM120A, TMEM127, TMEM129, TMEM151B, TMEM158, TMEM161A, TMEM175, TMEM179B, TMEM184A, TMEM184B, TMEM185A, TMEM186, TMEM191B, TMEM191C, TMEM198, TMEM203, TMEM222,
TMEM223, TMEM234, TMEM259, TMEM42, TMEM44, TMEM53, TMEM63A, TMEM79, TMEM80, TMEM86A, TMEM9, TMPRSS5, TMUB1, TMUB2, TNFRSF10A, TNFRSF10B, TNFRSF10C, TNFRSF10D, TNFRSF12A, TNFRSF1A, TNFSF13, TNK2, TNNI2, TOB1, TOR2A,
TP53I13, TPM2, TRAF4, TRAPPC14, TREML1, TRIM72, TRMT2A, TRMU, TRPC4AP, TRPM2, TRPV2, TSLIG3C, TSPAN4, TSSK4, TSSK6, TTC38, TTYH3, TUBGCP6, TXLNA, TXNDC5, TXNIP, TYMP, TYSND1, U2AF1L4, UAP1L1,
UBALD1, UBAP1L, UBIAD1, UBTF, UCN, UFSP1, ULK1, UNC45A, UNC93B1, UNKL, UPF1, UPK3B, UQCC3, USF1, USP19, USP20, USP42, USP51, VARS2, VASN, VPS18, VPS9D1, VSTM2L, WDCP, WDR33,
WDR81, WDR90, WFS1, WNK2, XAB2, XRCC3, XYLT2, YIF1B, YIPF2, YJU2B, ZBTB3, ZBTB34, ZBTB45, ZBTB47, ZBTB48, ZBTB7A, ZC3H10, ZCCHC3, ZDHHC12, ZDHHC16, ZDHHC24, ZDHHC8, ZFP3, ZFP82, ZFP92,
ZFPL1, ZFPM1, ZFTRAF1, ZGPAT, ZMYND15, ZMYND19, ZNF112, ZNF124, ZNF136, ZNF142, ZNF169, ZNF174, ZNF2, ZNF205, ZNF250, ZNF276, ZNF282, ZNF316, ZNF319, ZNF324, ZNF324B, ZNF341, ZNF354C, ZNF384, ZNF408,
ZNF414, ZNF444, ZNF445, ZNF446, ZNF512B, ZNF557, ZNF558, ZNF574, ZNF579, ZNF597, ZNF606, ZNF623, ZNF628, ZNF629, ZNF646, ZNF653, ZNF670, ZNF687, ZNF691, ZNF696, ZNF7, ZNF707, ZNF740, ZNF746, ZNF764,
ZNF784, ZNF786, ZNF880, ZSCAN2, ZSCAN25, ZSWIM3, ZSWIM8
